regulation of sodium ion transport
Macaca mulatta, Gene Ontology annotations

Any process that modulates the frequency, rate or extent of the directed movement of sodium ions (Na+) into, out of or within a cell, or between cells, by means of some agent such as a transporter or pore.

Identifier: GO:0002028
Synonyms: regulation of Na+ transport; regulation of sodium transport
Parent terms: is a regulation of metal ion transport
Regulates: regulates sodium ion transport
Child terms with annotated genes: positive regulation of sodium ion transport (17); negative regulation of sodium ion transport (10); regulation of sodium ion transmembrane transport (22)
Aspect: biological process
Evidence codes: IBA biological aspect of ancestor; IEA electronic annotation

Genes annotated directly (6):
- NKAIN1 (sodium/potassium transporting ATPase interacting 1): involved in, IEA; IBA
- NKAIN2 (sodium/potassium transporting ATPase interacting 2): involved in, IEA; IBA
- NKAIN3 (sodium/potassium transporting ATPase interacting 3): involved in, IEA; IBA
- NKAIN4 (sodium/potassium transporting ATPase interacting 4): involved in, IBA; IEA
- PER1 (period circadian regulator 1): involved in, IEA
- SCN1B (sodium voltage-gated channel beta subunit 1): involved in, IEA

Further genes annotated to more specific terms (31):
A0A5F7ZEM1, AHCYL1, ATP1B1, ATP1B2, ATP1B3, BPIFA1, CAV3, COMMD1, FXYD1, FXYD3, FXYD4, FXYD5, FXYD6, FXYD7, GPD1L, NEDD4, NEDD4L, OSR1, PCSK9, PTPN3, RANGRF, SCN2B, SCN3B, SCN4B, SCN5A,
SCN9A, STK39, WNK1, WNK2, WNK3, WNK4
